Disease: Fraser syndrome
Species: Xenopus tropicalis
Database: Alliance of Genome Resources disease annotations
Description: A syndrome characterized by cryptophthalmos, syndactyly, ambiguous genitalia, laryngeal and genitourinary malformations, oral clefting, and mental retardation that has material basis in homozygous or compound heterozygous mutation in the FRAS1 gene on chromosome 4q21, the FREM2 gene on chromosome 13q13, or the GRIP1 gene on chromosome 12q14.
Identifier: DOID:0090001
Synonyms: cryptophthalmos-syndactyly syndrome; cryptophthalmos with other malformations
Parent terms: is a autosomal recessive disease; is a cryptophthalmia; is a syndactyly; is a syndrome; is a Urogenital Abnormalities; is a Multiple Abnormalities; is a Respiratory System Abnormalities
Child terms with annotated genes: Fraser syndrome 1 (1); Fraser syndrome 3 (1); Fraser syndrome 2 (1)
Evidence codes: IEA electronic annotation

Associated genes (5):
- fras1 (Fraser extracellular matrix complex subunit 1): implicated via orthology, IEA based on Fras1 (Mmu)
- frem1 (FRAS1 related extracellular matrix 1): implicated via orthology, IEA based on Frem1 (Mmu)
- frem2 (FRAS1 related extracellular matrix protein 2): implicated via orthology, IEA based on Frem2 (Mmu)
- frem3 (FRAS1 related extracellular matrix 3): implicated via orthology, IEA based on Frem3 (Mmu)
- grip1 (glutamate receptor interacting protein 1): implicated via orthology, IEA based on Grip1 (Mmu)
